PMC7476096 F3
Homo sapiens, Enrichr library PFOCR Pathways 2023

Study: PMC7476096
Set type: genes read from a pathway figure of a published paper
Resource: https://pfocr.wikipathways.org/

Genes (18):
- EGFR (epidermal growth factor receptor)
- PTPRD (protein tyrosine phosphatase receptor type D)
- BMI1 (BMI1 proto-oncogene, polycomb ring finger)
- IGF1 (insulin like growth factor 1)
- PHLPP2 (PH domain and leucine rich repeat protein phosphatase 2)
- STAT3 (signal transducer and activator of transcription 3)
- STAT6 (signal transducer and activator of transcription 6)
- MAK (male germ cell associated kinase)
- JAK2 (Janus kinase 2)
- FOXO1 (forkhead box O1)
- RBAK (RB associated KRAB zinc finger)
- MTSS1 (MTSS I-BAR domain containing 1)
- APC (APC regulator of Wnt signaling pathway)
- SIAH1 (siah E3 ubiquitin protein ligase 1)
- KLF8 (KLF transcription factor 8)
- HOXA10 (homeobox A10)
- VLDLR (very low density lipoprotein receptor)
- MMP2 (matrix metallopeptidase 2)
